Organism: Canis lupus familiaris
Source: Gene Ontology annotations
Aspect: biological process
Evidence codes: IEA electronic annotation

Genes annotated directly (3):
- FBLN1 (fibulin 1): involved in, IEA
- FERMT1 (FERM domain containing kindlin 1): involved in, IEA
- KDF1 (keratinocyte differentiation factor 1): involved in, IEA

GO term: negative regulation of stem cell proliferation
Any process that stops, prevents or reduces the frequency, rate or extent of stem cell proliferation.
Identifier: GO:2000647
Parent terms: is a negative regulation of cell population proliferation; is a regulation of stem cell proliferation
Regulates: negatively regulates stem cell proliferation
